# polyarthritis

Organism: Homo sapiens
Source: Harmonizome dataset GeneRIF Biological Term Annotations
Set type: biological term
Association: gene-biological term associations from literature-supported statements describing functions of genes
Measurement: association by literature curation

Genes (8):
- C4B (complement C4B (Chido/Rodgers blood group))
- CCL21 (C-C motif chemokine ligand 21)
- GPI (glucose-6-phosphate isomerase)
- HLA-DRB1 (major histocompatibility complex, class II, DR beta 1)
- IL6R (interleukin 6 receptor)
- MBL2 (mannose binding lectin 2)
- PTPN22 (protein tyrosine phosphatase non-receptor type 22)
- TRAF4 (TNF receptor associated factor 4)
